Pathway: G-Protein Signaling Through Tubby Proteins
Species: Mus musculus
Database: PathWhiz, Enrichment Map gene sets
Identifier: PW090863
Note: members projected from human orthologs

Genes (7):
Htr2c, Chrm1, Tub, Plcb1, Gnb1, Gnaq, Gngt1
